death receptor activity
Canis lupus familiaris, Gene Ontology annotations

Combining with an extracellular messenger (called a death ligand), and transmitting the signal from one side of the plasma membrane to the other to initiate apoptotic or necrotic cell death.

Identifier: GO:0005035
Parent terms: is a transmembrane signaling receptor activity
Child terms with annotated genes: tumor necrosis factor receptor activity (6)
Aspect: molecular function
Evidence codes: IBA biological aspect of ancestor; IEA electronic annotation

Genes annotated directly (2):
- NGFR (nerve growth factor receptor): enables, IBA; IEA
- NRADD (neurotrophin receptor associated death domain): enables, IBA; IEA

Further genes annotated to more specific terms (6):
- TNFRSF4 (TNF receptor superfamily member 4)
- TNFRSF11A (TNF receptor superfamily member 11a)
- TNFRSF18 (TNF receptor superfamily member 18)
- TNFRSF1B (TNF receptor superfamily member 1B)
- FAS (Fas cell surface death receptor)
- TNFRSF1A (TNF receptor superfamily member 1A)
